Organism: Homo sapiens
Source: Harmonizome dataset Pathway Commons Protein-Protein Interactions
Set type: interacting protein
Association: protein-protein associations from low-throughput or high-throughput protein-protein interaction data
Measurement: association by data aggregation

Genes (19):
AARSD1 C1QBP CENPF CHD8 CHIC2 CIAO2A CIAO2B FBLN5 FXR1 GRN KRTAP4-12 MIB1 MMS19 RECQL5 SNRPB UBC UPF2 ZFPM1 ZNF408

Gene set: TOP3B
topoisomerase (DNA) III beta. This gene encodes a DNA topoisomerase, an enzyme that controls and alters the topologic states of DNA during transcription. This enzyme catalyzes the transient breaking and rejoining of a single strand of DNA which allows the strands to pass through one another, thus relaxing the supercoils and altering the topology of DNA. The enzyme interacts with DNA helicase SGS1 and plays a role in DNA recombination, cellular aging and maintenance of genome stability. Low expression of this gene may be related to higher survival rates in breast cancer patients. This gene has a pseudogene on chromosome 22. Alternate splicing results in multiple transcript variants. Additional alternatively spliced transcript variants of this gene have been described, but their full-length nature is not known. [provided by RefSeq, Aug 2013] (NCBI Entrez Gene Database, 8940)
Link: http://www.ncbi.nlm.nih.gov/gene/8940
